ZNF337 (zinc finger protein 337)
Homo sapiens, ChEA3 tissue library, prostate

Content: genes co-expressed with the factor in samples of this tissue

Co-expressed genes (300):
AF011889.5 KIZ CAPN3 EIF4ENIF1 TRDC CD99P1 CYP4F24P ABCB1 IDSP1 ARSLP1 ZNF839P1 PDXDC1 RP13-33H18.1 CTD-2207L17.1 CYP2G1P AP000347.4 FAM90A2P AC009120.3 RP11-407P15.1 RP11-303G3.6 RPL23AP51 GRIFIN NR2E3 SIGLEC6 OR2A1
CLDN34 NFATC3 DEFB109B TRGV5 ZNF512 GS1-600G8.4 CLCP1 FDPSP7 BPIFB9P RP11-182J1.14 ENPP7P1 RP11-157L3.6 RP11-402G3.5 TRGV1 RP11-403P17.5 ZFP90 WFIKKN2 RP11-697N18.3 LILRA4 REG3A RP11-536C10.20 IGKJ2 CCDC33 AC025263.3 ALPI
GLUD1P6 RP11-433C9.3 SDHAP1 RP11-586K12.13 PARP4P3 RP11-382B18.5 RP5-937E21.8 RP11-15B24.3 PPP1R2P1 RAB28P5 XX-FW81066F1.2 HSFY2 RP11-1221G12.2 AC055876.1 RP11-605P22.1 CSH1 RP1-172N19.1 AC093063.2 GS1-124K5.8 DEFB131A CSPG4P5 RAB40AL RP11-506K19.1 SIGLEC22P AL365273.1
RP11-192I24.1 RP11-343C2.7 SPDYE18 GOLGA2P2Y OR7E101P RP13-210D15.9 R3HDM2 RP11-23J9.7 AC004381.8 TMEM247 RP11-844P9.2 CTD-2649C14.1 IGKJ1 RP13-228J13.10 GOLGA8M RP13-210D15.4 EEF1DP2 HCG27 OR2A9P BMS1P21 DEFB109D AC007228.8 TRIOBP RP11-100G15.10 AP005242.1
CTD-2666L21.1 CELF6 PFN1P3 RFPL1 AC010642.2 FAM238A FGF10 SLC6A21P ENPP7P2 OR6E1P RP11-481L19.3 AC073135.8 CICP6 RP11-236F9.2 CSH2 RNASE4 VPS11 RP11-727A23.8 CHST4 SLC71A3P PGA5 OR8T1P RP11-536C10.12 RP11-403I13.4 GOLGA8O
CTD-2313N18.7 PARGP1 CTD-2285G11.1 RP11-123K3.4 RP11-795F19.5 OR5BT1P RBMY2BP ZBTB32 ZNF550 CCDC180 RP4-614O4.11 AC005779.2 EEF1DP7 LDC1P RP11-342A23.1 IL21 AC023908.1 TSSK1B RP4-809F18.1 RP11-23J9.6 RP11-885B4.2 CYP4A26P CTD-2547E10.6 RP11-508N22.9 ANKRD62P1
AC016582.2 RP11-141C7.5 CTB-161M19.2 RP11-392E22.5 RP11-474N8.9 PCBP2 ANKFN1 ENPP7P7 OR5BK1P TPTE2P5 FAM74A3 GPR79P RP11-215A19.2 ANKRD18CP RP11-64D22.5 SAA2-SAA4 UBE2L4 KLF17P2 BMS1P3 AC090774.2 ENDOU RP11-505K9.4 RP11-98L5.5 RP11-193F5.4 ANTXRLP1
POLR1HASP DMBT1 ZCCHC18 ADGRG3 RP11-266K4.1 GS1-259H13.13 NKAPP1 RP11-212P7.1 UBE2Q2P11 TBC1D26 OR9K1P DEFB109A INHCAP ZNF705A LGALS17A MRPL35P3 AP002884.2 SYNM BCRP7 BMS1P7 TRGV4 OR5E1P CLEC19A RP11-346J10.2 ATXN3L
SASH3 PRSS51 RP11-295P9.13 RP11-77K12.5 RP11-145E5.5 C5orf67 ENPP7P3 PPP1R2P4 CR848007.2 UBE2Q2P6 OR52V1P CASP8AP2 ADAM20P1 BMS1P2 CICP4 RP11-574K11.31 PGBD4P3 RP11-369J21.13 PLGLB2 BBOF1 TCAF2P1 ENPP7P4 UHRF2P1 DRICH1 RP11-402G3.3
SERTM2 RP11-106M3.2 TEX21P OR7E12P MOXD2P LMOD1 MRPL42P4 CHMP4A RP11-403F21.4 POM121L9P UBE2Q2P1 CTD-2104P17.1 PYY2 RRN3P2 PTP4A1P6 CTXN2 RP11-419C5.2 RP11-65B7.2 SH3BP5 ESRRAP2 TRGV3 RP11-119D9.4 ULK4P2 RP11-100G15.12 SMIM2
C3orf85 RAB40A PKD1L3 RP4-777O23.3 FIGNL2 MALRD1 RP1-37E16.12 CTC-295J13.3 SSPN RP11-404P21.9 NME2P1 RP11-69H7.2 REP15 SIGLEC17P GS1-114I9.3 MRAP OR5AH1P GUCY2C PRICKLE2 LGALS9DP TSSK2 RP3-370M22.8 DASS-23B5.1 RP11-741G21.1 RP11-73B2.6
GCSHP3 RP11-330M2.4 CLEC20A SULT1A2 ACKR5 PIK3R6 CADM3 RP11-55J15.2 RPL23AP11 RP11-727A23.1 IMPA1P1 UGT2A3 FAM90A24 FAM187B2P RPSAP41 ZNF518A RP11-343C2.9 NRN1L FAM86KP RPL13P6 MTTP CCPG1 CDX1 ULK4P1 RP11-848P1.9
